Organism: Mus musculus
Source: Alliance of Genome Resources curated wild-type expression
Aspect: anatomical structure

Genes expressed here (64):
- Adamts9 (ADAM metallopeptidase with thrombospondin type 1 motif 9): (TS11, RNA in situ) PMID:15939373
- Aff1 (AF4/FMR2 family, member 1): (TS11, RNA in situ) PMID:9365243
- Ahctf1 (AT hook containing transcription factor 1): (TS06, RNA in situ) PMID:15507119
- Ahnak (AHNAK nucleoprotein): (TS11, RNA in situ) PMID:11284963
- Arf4 (ARF GTPase 4): (TS11, knock-in reporter) PMID:24586199
- Atp6v0c (ATPase, H+ transporting, lysosomal V0 subunit C): (TS07, immunohistochemistry) PMID:34588579
- Bmpr2 (bone morphogenetic protein receptor type 2): (TS13, RNA in situ) PMID:9303341; (TS11, RNA in situ) PMID:9303341
- Ccn2 (cellular communication network factor 2): (TS11, RNA in situ) PMID:15376321
- Cfc1 (cryptic, EGF-CFC family member 1): (TS07, RNA in situ) PMID:20346354; (TS06, RNA in situ) PMID:20346354
- Cxcr4 (C-X-C motif chemokine receptor 4): (TS11, RNA in situ) PMID:10479460
- Cyp26a1 (cytochrome P450, family 26, subfamily a, polypeptide 1): (TS11, RNA in situ) PMID:10354487
- Dab2 (disabled 2, mitogen-responsive phosphoprotein): (TS09, immunohistochemistry) PMID:12413896; (TS06, immunohistochemistry) PMID:12413896; 1 more
- Dnmt3a (DNA methyltransferase 3A): (TS07, immunohistochemistry) PMID:18544626; (TS11, immunohistochemistry) PMID:18544626; 1 more
- Eem1 (extra-embryonic membrane 1): (TS10, immunohistochemistry) PMID:10822273; (TS08, immunohistochemistry) PMID:10822273
- Epo (erythropoietin): (TS10, immunohistochemistry)
- Epor (erythropoietin receptor): (TS10, immunohistochemistry); (TS08, immunohistochemistry)
- Ext1 (exostosin glycosyltransferase 1): (TS09, RNA in situ) PMID:10926768; (TS11, RNA in situ) PMID:10926768
- F3 (coagulation factor III, tissue factor): (TS09, immunohistochemistry) PMID:8686734; (TS11, immunohistochemistry) PMID:8686734
- Fgf3 (fibroblast growth factor 3): (TS12, RNA in situ) PMID:3293998; (TS09, RNA in situ) PMID:1618140
- Fn1 (fibronectin 1): (TS10, immunohistochemistry) PMID:376373
- Foxa2 (forkhead box A2): (TS11, immunohistochemistry) PMID:9799237
- Fst (follistatin): (TS09, RNA in situ) PMID:7821227; (TS11, RNA in situ) PMID:7600958; 1 more
- Gata4 (GATA binding protein 4): (TS10, RNA in situ) PMID:9119112; (TS10, immunohistochemistry) PMID:18816845; 4 more
- Gata6 (GATA binding protein 6): (TS10, immunohistochemistry) PMID:18816845; (TS07, immunohistochemistry) PMID:39194072; 7 more
- H19 (H19, imprinted maternally expressed transcript): (TS11, RNA in situ) PMID:8026341
- Hnf1b (HNF1 homeobox B): (TS07, knock-in reporter) PMID:10518496
- Igf2 (insulin-like growth factor 2): (TS10, RNA in situ) PMID:1964408
- Itga6 (integrin alpha 6): (TS11, immunohistochemistry) PMID:7583004; (TS09, immunohistochemistry) PMID:7583004; 1 more
- Jade1 (jade family PHD finger 1): (TS09, knock-in reporter) PMID:14612400
- Kit (Kit proto-oncogene receptor tyrosine kinase): (TS09, RNA in situ) PMID:1713863
- Lama2 (laminin, alpha 2): (TS08, immunohistochemistry) PMID:9175728
- Ldlrap1 (low density lipoprotein receptor adaptor protein 1): (TS09, immunohistochemistry) PMID:16263760
- Mmp9 (matrix metallopeptidase 9): (TS13, immunohistochemistry) PMID:9022062; (TS11, RNA in situ) PMID:9022062
- Mpg (N-methylpurine-DNA glycosylase): (TS09, RT-PCR) PMID:7589805
- Msx1 (msh homeobox 1): (TS09, RNA in situ) PMID:1353971
- Myc (Myc proto-oncogene, bHLH transcription factor): (TS11, RNA in situ) PMID:9519870
- Nid1 (nidogen 1): (TS11, RNA in situ) PMID:10639489
- Nr5a2 (nuclear receptor subfamily 5, group A, member 2): (TS11, RNA in situ) PMID:12972592
- Pam16 (presequence translocase-asssociated motor 16): (TS16, immunohistochemistry) PMID:12704206; (TS09, immunohistochemistry) PMID:12704206
- Pdgfa (platelet derived growth factor, alpha): (TS13, RNase protection) PMID:2155144
- Pdgfb (platelet derived growth factor subunit B): (TS13, RNase protection) PMID:2155144
- Pdgfra (platelet derived growth factor receptor, alpha polypeptide): (TS11, knock-in reporter) PMID:20826533; (TS08, knock-in reporter) PMID:20826533; 5 more
- Pdgfrb (platelet derived growth factor receptor, beta polypeptide): (TS13, RNase protection) PMID:2155144
- Pfpl (pore forming protein-like): (TS11, RNA in situ) PMID:10885754
- Pkd2 (polycystin 2, transient receptor potential cation channel): (TS08, immunohistochemistry) PMID:10409293
- Plac1 (placental specific protein 1): (TS11, RNA in situ) PMID:10885754
- Pofut2 (protein O-fucosyltransferase 2): (TS09, knock-in reporter) PMID:20637190
- Procr (protein C receptor, endothelial): (TS19, immunohistochemistry) PMID:12195698
- Pth1r (parathyroid hormone 1 receptor): (TS09, RNA in situ) PMID:7524627; (TS07, RNA in situ) PMID:7524627; 6 more
- Rhbdf1 (rhomboid 5 homolog 1): (TS09, RT-PCR) PMID:7589805
- Rhox5 (reproductive homeobox 5): (TS09, immunohistochemistry) PMID:7958444; (TS07, immunohistochemistry) PMID:7958444; 2 more
- Rybp (RING1 and YY1 binding protein): (TS08, immunohistochemistry) PMID:16055728; (TS09, immunohistochemistry) PMID:16055728
- Sall4 (spalt like transcription factor 4): (TS11, knock-in reporter) PMID:18781635
- Serpine1 (serine (or cysteine) peptidase inhibitor, clade E, member 1): (TS09, RNA in situ) PMID:8798151; (TS11, RNA in situ) PMID:8798151
- Sgpl1 (sphingosine phosphate lyase 1): (TS12, immunohistochemistry) PMID:23041657
- Slc34a2 (solute carrier family 34 (sodium phosphate), member 2): (TS11, RNA in situ) PMID:19233126; (TS12, RNA in situ) PMID:19233126
- Snai1 (snail family zinc finger 1): (TS10, RNA in situ) PMID:1295727; (TS09, RNA in situ) PMID:1483390; 3 more
- Sox17 (SRY (sex determining region Y)-box 17): (TS11, RNA in situ) PMID:11973269
- Sox7 (SRY (sex determining region Y)-box 7): (TS11, RNA in situ) PMID:11973269
- Sparc (secreted acidic cysteine rich glycoprotein): (TS13, RNA in situ) PMID:2440898
- Srgn (serglycin): (TS12, RNA in situ) PMID:11369593; (TS11, RNA in situ) PMID:11369593; 1 more
- Thbd (thrombomodulin): (TS11, knock-in reporter) PMID:8681807; (TS15, northern) PMID:8681807; 4 more
- Tmed2 (transmembrane p24 trafficking protein 2): (TS07, RNA in situ) PMID:20178780
- Vegfa (vascular endothelial growth factor A): (TS09, knock-in reporter) PMID:10433823; (TS08, knock-in reporter) PMID:10433823

Further genes annotated to more specific terms (26):
- Ccdc134 (coiled-coil domain containing 134)
- Ceacam1 (CEA cell adhesion molecule 1)
- Col4a1 (collagen, type IV, alpha 1)
- Col4a2 (collagen, type IV, alpha 2)
- Dag1 (dystroglycan 1)
- Dll4 (delta like canonical Notch ligand 4)
- Hspg2 (perlecan (heparan sulfate proteoglycan 2))
- Igf1r (insulin-like growth factor I receptor)
- Ipp (IAP promoted placental gene)
- Lama1 (laminin, alpha 1)
- Lama3 (laminin, alpha 3)
- Lamb1 (laminin B1)
- Lamb2 (laminin, beta 2)
- Lamc1 (laminin, gamma 1)
- Lamc2 (laminin, gamma 2)
- Nid2 (nidogen 2)
- Rif1 (replication timing regulatory factor 1)
- Samd1 (sterile alpha motif domain containing 1)
- Slc38a1 (solute carrier family 38, member 1)
- Slc38a2 (solute carrier family 38, member 2)
- Slc38a4 (solute carrier family 38, member 4)
- Smoc2 (SPARC related modular calcium binding 2)
- Stab1 (stabilin 1)
- Tcf7 (transcription factor 7, T cell specific)
- Tle3 (transducin-like enhancer of split 3)
- Trim71 (tripartite motif-containing 71)

Structure: parietal endoderm
Identifier: EMAPA:16053
Parent terms: part of extraembryonic endoderm; part of blastocyst
Child terms with annotated genes: Reichert's membrane (35); yolk sac parietal endoderm (6)
